Organism: Homo sapiens
Source: DisGeNET, all sources
Class: Anatomical Abnormality

Score 0.1 to 0.3 (6):
ATRX, SLC26A2, HADHA, HADHB, FARS2, TBC1D24

Disease: Equinovarus deformity of foot
UMLS: C4551566
